GO term: cochlear hair cell ribbon synapse
Species: Sus scrofa
Database: Gene Ontology annotations
Description: A ribbon synpase of an auditory hair cell of the cochlear. These ribbon synapses contain spherical synaptic ribbons and lack and arciform density.
Identifier: GO:0098683
Parent terms: is a ribbon synapse
Aspect: cellular component
Evidence codes: IEA electronic annotation

Genes annotated directly (2):
- BSN (bassoon presynaptic cytomatrix protein): is active in, IEA
- MYO6 (myosin VI): is active in, IEA
